Organism: Gallus gallus
Source: Gene Ontology annotations
Aspect: molecular function
Evidence codes: EXP inferred from experiment; IBA biological aspect of ancestor; IEA electronic annotation

Genes annotated directly (1):
- ATIC: enables, EXP PMID:12501179; IEA; IBA

GO term: phosphoribosylaminoimidazolecarboxamide formyltransferase activity
Catalysis of the reaction: 10-formyltetrahydrofolate + 5'-phosphoribosyl-5-amino-4-imidazolecarboxamide = tetrahydrofolate + 5'-phosphoribosyl-5-formamido-4-imidazolecarboxamide.
Identifier: GO:0004643
Parent terms: is a hydroxymethyl-, formyl- and related transferase activity
